ZEB1 (part 1 of 3)
Homo sapiens, Harmonizome dataset ENCODE Transcription Factor Targets

zinc finger E-box binding homeobox 1. This gene encodes a zinc finger transcription factor. The encoded protein likely plays a role in transcriptional repression of interleukin 2. Mutations in this gene have been associated with posterior polymorphous corneal dystrophy-3 and late-onset Fuchs endothelial corneal dystrophy. Alternatively spliced transcript variants encoding different isoforms have been described.[provided by RefSeq, Mar 2010] (NCBI Entrez Gene Database, 6935)

Link: http://www.ncbi.nlm.nih.gov/gene/6935
Set type: transcription factor
Association: target gene-transcription factor associations by binding of transcription factor near transcription start site of gene
Measurement: transcription factor DNA-binding by ChIP-seq

Genes (8646):
TERF2IP SLC7A6OS EEIG1 MGAT4A DSG2 HMGA1 ELAC2 CCAR2 RNFT2 SPTLC1 C10orf105 SYNCRIP SLC37A4 MYO9B RSF1 HAUS5 NDUFA11 NPM2 PPP3CA-DT MMAB GET4 FAM50B SELENOI E2F2 UBN1
PEX2 ARHGAP44 ZFAND1 SLC6A20 AGAP11 COQ10A SIX5 ARID3B PKN1 CLCN2 MTHFS RLIG1 EIF2AK1 MRPL21 TTC19 SAC3D1 EFCAB14 WIZ KLHDC8B FLVCR1 IFNGR1 MIR2277 PSMB1 SLC36A1 NR1H2
UBE2D2 MIR3615 CAAP1 MYL6B L3HYPDH CPEB2 H2BC15 CEND1 PSME2 TMEM250 DISP2 ASCC2 MIR429 CA5B RAP1GDS1 TMEM18 METTL25 KCTD21 PI4K2B RAB11FIP3 C5orf22 HELZ FADS2 SDHB ADHFE1
NAPB COMMD4 FAM53A PUS10 RARS2 CYLD MAX AKAP13 RNASEH1 BPNT1 LEMD3 ABHD13 TTLL12 ERICH1 PPIL3 HAPSTR1 RNF125 SPATA33 ASGR2 TCEA1 SLC26A2 RABEP1 TNK2 WDR47 DRG1
SCAMP1 MIR92B HLA-H ZNF367 NETO2 NUDT22 DPY30 KLHL3 CAMK2N1 KMO TSFM DCTN2 IGHMBP2 CYB5R4 CD40 CDC42SE2 LMAN2 MTAP USP49 DTL TCEAL4 MAT1A ULK3 RABL3 TMEM117
APOBEC3C PTOV1 FRA10AC1 MON2 ZNRF1 TRMT44 LOC100272217 PLCXD2 ISY1-RAB43 ITGB5 CLTC PAFAH2 RPAP2 TMSB10 MED9 ROGDI QPCTL BMP8A MEN1 CNNM3 GLT8D1 MICOS10-NBL1 ABHD14A SPACA5 AMER1
ZFYVE16 IDS BOLL DHRS1 PLEKHA7 NR2C1 PTS PTDSS1 MCTP1 ZBTB26 ORMDL1 BEST4 ZGRF1 HMGCS1 MCL1 SLC35D1 LPCAT3 RECQL4 NOP58 MFSD8 GDPD5 POLR2I ZNF23 RFX1 NT5M
IGF1R TMEM106A SKIL HS1BP3 RPL8 PDF CDCA8 AKR1B15 PSMB6 PEMT ZNF574 CC2D1B MIR31HG KCNN3 DNAJB5 CPSF3 DHRS13 OSGEPL1 MRM3 DXO IFT57 NCBP1 PDE7A CIAPIN1 GSTP1
ATG4B LOC100507250 SAR1A ZNF774 ZBTB34 ZMPSTE24 PFDN2 RPS10 GFOD1 ARL6IP6 RILP TTI1 ALCAM GAB2 RB1CC1 COPRS CCR10 SNORD60 TRADD METAP1 RAB35 ATAD3A USP22 RPL11 MTMR4
TMEM51-AS1 RIPOR2 NECTIN1 ZNF709 ZNF674 INKA2 ADCK2 RHPN2 CATSPERE LATS2 WNK1 CRYBG1 RAB25 CELSR3 RARS1 PABPN1 MIR23A ZBTB7B KLF1 GPRC5B TMEM87B VHL GARRE1 LZIC SYDE2
SEM1 SNORA24 CHCHD5 MIR3621 NRSN2 MYO5A DYNC1H1 EML2 CLMB MIR4505 EEF1E1-BLOC1S5 SFMBT2 H2AC4 RSBN1 LOC100132891 LOC100506746 PDIA4 GPR142 MIER1 ACD NDUFC1 CDK16 KLHL9 TADA3 PEAR1
MBD4 GSTCD TNFRSF10A-DT PPP2R5E MPI BCAS4 TTC22 MUS81 PIERCE1 RCN2 SPINK2 WDR89 STRN3 IFT46 SGK3 MIR3913-2 ARHGEF10 SLC12A7 CD74 MIR150 ZNF451 SNORD42B STAT3 PIGU ZCCHC4
ST14 CMTM4 DCAF13 MIR4741 PTPN1 AGBL3 LOC100129046 SLC25A28 CCND2 GOLGA4 DTX1 SLK HMGN1 SNRNP200 GGA3 MORF4L1 ANKRD18DP AHCTF1 SETD6 ZNF579 IRF7 DIPK1A METTL9 SELENOM COPE
RNF43 SF3B5 ESF1 SCARA3 TXNDC11 CIRSR ARMCX5-GPRASP2 TRIM56 CRACR2B CCND3 SSX2IP MMUT SUPT7L TMEM222 GALNT2 OCLN KMT2C LRPAP1 SOX12 FCSK CCS HCG25 BRF1 C1orf52 PREX1
ZFP91 MCRS1 GPHN ISCU THAP7 GTF3A EHBP1L1 SLC25A15 CLCN4 ODAD4 PLEKHB1 RHEBL1 ITGB7 ALG11 MIR4479 CDS2 CDC25A DPM3 LENG9 KMT2D CCDC57 DNPH1 AGK SKIC8 RHOBTB3
SEMA6B H2AC8 ZNF420 RGS5 SPATA6L SDHD CFAP77 ASIC1 HLA-E LOC100288181 KMT5B DUSP23 ZNF337 AHSG FUT4 TMEM161B UMODL1-AS1 ATAD2 NOL8 RNF144A TTC9 SLC8B1 TOGARAM1 IMPA1 ITGA3
PCBP2 SNORD75 FAM117B PSMC3 SPIN4 DECR1 ZNF132 TYMP ZNF638 CHDH LRRC41 MST1R IRF2 SMAD2 LYSMD2 LATS1 POC1B ZNF836 SEPSECS ZC3HC1 RNF149 MRPL14 FEM1A MAL2 PAX6
STOML1 REXO4 WFIKKN1 RSPO3 SCARF1 FLT3LG OPA1 TNFSF12 HPF1 STARD10 PMS2 FAM169A SHARPIN ARHGEF12 LSM1 MIR4729 FAM162A ABHD6 CD14 FBXW2 RPL3 SETMAR PDIK1L LINS1 LRRC46
SCAF11 C9orf78 ABCA3 EFR3B DYNLL2 TMEM53 CEP131 TRIM8 CDKN2D PYGB FASTKD5 YAF2 CPNE3 SCARB1 TMEM184B MAP3K11 SNORD27 KIAA0319L PRDM1 ITGAV CCDC14 ACO2 GCFC2 CRTC2 HSD52
NUP160 DERL3 STOML2 KAT8 ZDHHC5 RPS25 FLNB BRPF1 BICD1 GCC2 SCYL3 CDC50A L2HGDH EFNA4 LTBP2 MCAT XYLB EI24 PIM2 LDLRAD1 F2R RAB3A GUSBP2 SNORD50B SNRPB
RAB20 SLC30A5 PCNX1 SLC44A1 GMCL1 PLEKHH3 TDRKH MAN1A2 GLI4 TTC27 CLPTM1L SLC16A3 HSPA8 HBQ1 GOLGA1 MAT2A SPTSSA CCT7 LOC100507373 ANKRD27 TSC22D4 ZNG1E TOR1B FBXO24 NAF1
LINC00494 SNRPD3 NIT2 NUDT9 CCDC90B GSTK1 CCDC121 NTPCR LETMD1 MS4A7 SNX14 EP400 ZNF772 CCNT1 ZYX EIF4EBP3 MRPL46 CYP26A1 RRBP1 BCS1L PMAIP1 CTHRC1 FLJ21408 MRPL13 NXPH3
HELB CCR7 RPS19BP1 LMAN1 AHCYL2 LOC91450 EXO1 FGFR4 TXNIP AMZ2P1 CHMP1A AURKAIP1 RAF1 ISOC2 TSC22D1 TPRKB KLHL29 SPOPL PRKCD BTG3 DHRS2 CCNJ AP1S2 TSPYL1 PHB2
ATF1 MRPL16 RNU11 HIRA G3BP1 STT3B USP4 NT5E MIR3150B HSPE1-MOB4 C1orf198 TBC1D22B MAPRE1 MRPS18C MIR3190 SUMF1 CYP4V2 STYK1 PDCD7 WDFY4 ENDOG APTX B3GALT4 PDE12 HARS1
IL20RA TIA1 TAB2 LIME1 NUB1 GRINA ANKRD16 CREB1 SPG21 GTF3C6 LACTB2 CC2D1A PIGX WDR36 EIF5B F11R PFKFB2 BEX2 SLC25A6 BRIX1 TYW3 HACD4 RUSC2 CHRAC1 PRKCSH
EFCAB11 TAF8 EXOSC4 GPRC5C IPO13 FLII RPL23A HSPA13 TRIM15 GLCCI1 NUCLEOLIN FYTTD1 ZNF816-ZNF321P GEMIN4 STX17 ZBTB37 UBR2 UCKL1 BRAF COPS4 CDC42EP1 TSG101 NFX1 CKLF-CMTM1 RASD1
MCM5 DCLRE1B STAMBP MFN2 CS PLEKHM3 POU6F1 SNORD51 TMEM50A CALM2 TMED10 RSPRY1 ARL15 TMEM25 PITRM1 RNLS ZNF286A CSNK1A1 TEC SPN CCT2 RAB14 HERC6 TEX10 VTRNA1-1
NRBF2 CAPRIN2 LRRC47 DBN1 ZNF431 EPS15 FNDC11 KIF7 CTDSP2 LSR ZNF507 DCAF12 PDXDC1 UFC1 ZNF776 KCNK13 UBOX5 SLC17A9 PPP2R5A HECTD2 MIGA1 CACTIN-AS1 DNMT3A LRRC40 GGPS1
NUP88 UTP6 CD38 PON3 ANKHD1 CCDC47 CHD9 MLEC RP9 ANKRD13D CCDC43 TOR2A KBTBD6 DSCR9 MIR4781 CCDC18 MIR4519 LOH12CR2 RASAL3 DICER1-AS1 UQCRB OGT NEAT1 PANX1 PCYT1A
TBC1D10A MIR3689D2 TSLIG2 YME1L1 XPO1 INTS9 PSMD9 RNF31 MIR4520-2 VAV1 BRWD3 DTWD2 YES1 TRAP1 MIR4520-1 FAM135A PAK2 CSRNP1 MGA CCDC157 CACNG4 CCNG2 LRIF1 PIP5K1B SNORA3A
LOC339803 PAIP1 ATF5 PKP3 HNRNPUL1 ZNF566 YBX3 CYP26C1 RSAD1 CSMD3 PLPBP LOC100130691 CYSTM1 H4C2 ST8SIA4 SLC25A22 WASHC4 TMEM256-PLSCR3 FBH1 MS4A1 UQCRFS1 AOC4P GPER1 NAA15 CACNA1D
GLUL ANKRD17 DYNLRB2 GLG1 LOXL1 KDM1A RHBDF2 SLC1A1 ZNF384 SMC5 SERF2-C15ORF63 SNORD58B RTL10 SCAMP4 BORCS8-MEF2B MEAF6 FAHD1 PPP1R13L FBXL19-AS1 FOXD2 ZBTB48 C11orf68 TCTN1 ADAP1 BIRC5
IFT74 C12orf75 CNTN4 SLC9A1 NDUFS7 NIT1 MYBPC2 BBS1 POLR3K SREK1 ZNF142 PPP6R1 PPP2CB DDX55 MTOR LSG1 RCAN3 ZNF646 CWC25 PSIP1 TMEM106B NCOA6 EMBP1 EPC2 TAF3
NDUFA6 MALAT1 GTPBP4 MCF2L STK26 EPS8L1 SMAD6 STKLD1 PCYT2 FBXO25 LSP1 WHAMMP3 LRRFIP2 PPP4R1L FH LRRC42 POC5 MIR4515 UBE2J2 PXT1 TRPM7 ASAP2 TIGD3 RGL1 MIR153-1
H4C16 GUSB PRKCI EVI5L CDK18 TRIM47 MIR425 LOC730668 ELAVL3 CDCA7 CORO7-PAM16 DIPK2A TES SV2B TTC23L STYXL1 MGAT4B DOCK7 TMX1 RUVBL2 PDXDC2P-NPIPB14P IKZF3 VEGFA REST KANSL2
MTIF3 INTS5 CD79A LDAH MIR4692 WNT10A H1-5 GMNN CTSO RRM2B TMA7 PLD6 SUGP1 SRP72 CR1L HCFC2 ARAP2 GOLT1A YJU2 DNAJC25 SENP6 MEGF9 TPCN2 SLC39A9 ETS2
NIPAL3 HERC3 PRPF6 LINC00336 TIRAP FKBP10 SNORD36B LOC728730 TMEM125 NDUFA10 PSMD3 COL1A1 DLL4 POLE3 RNF166 AIMP2 POMGNT2 HGSNAT CHMP4A HSD17B14 HIVEP2 RRAGD CBLN3 ZNF768 BRME1
DEPDC5 RFWD3 IL2RA LAT2 FARP1 EIF4G2 SNX19 RBBP9 LIPT2 WDR6 DEGS2 FAM117A IKBKE POU2F2 MAN2A1 NSMCE3 CPSF2 AGMAT NOL7 ZNF319 COPS3 SAP30 HMHB1 SCLY SLC67A2
STPG1 METTL5 MFSD12 TMEM268 CACNB1 CIDEC MBP WDTC1 STMN1 MOAP1 PRPF31 DHX33 MEPCE MAN2C1 MITD1 CCDC136 NYAP1 SVIP MIR3665 MAP1LC3B2 CPOX VPS72 ZNF624 ARL4A HEXIM1
NADK CCDC28B HEXA-AS1 STXBP2 ALG12 TAF5 MIR17 MIR3678 SLC25A1 PLXNC1 MTG2 PBLD LAPTM5 AFTPH FKBPL PANK1 CCT3 LARGE1 DDX56 PSPC1 UQCRC1 MTHFD2 MPHOSPH6 RAD51L3-RFFL PTPN7
AAGAB PISD BCL2L11 FGFR1OP2 MTBP SNORA71D ANP32B MEX3B ZNF277 ZNF354A TMEM248 AZI2 RAB43 CASTOR1 FTO UQCRQ FAM91A1 SPRYD4 ZC3H3 ATP6V0D1 ACOT8 H4C3 AGTPBP1 RNF32-DT MIR196B
PADI2 LMBR1 MBLAC1 CSNK1G2 HEATR5B SAMD12 TMEM69 CEP70 RAB2B C1RL-AS1 LTAP1 LRP11 SART3 SEMA5A MMACHC METTL2B LTO1 RGP1 MIR4470 HELQ NR1H3 PTPN2 GALK1 ZNF561 STX3
AGO2 RAD54L AAR2 ACTR3B MTFP1 WDR19 ARHGAP26 DGLUCY UBXN2B SUGT1 PRIM2 TMEM170A ZNF37BP SMIM13 RPRD2 IP6K2 BLTP2 CLIP4 SORL1 SPRTN IL32 MCM3AP GNG10 LAP3 DVL2
MGLL LEPROTL1 CLCC1 ARFIP2 CEP350 DDHD1 DNTTIP1 ST20 ETV2 ENPP5 LOC100129917 NUDT15 DNAJA3 ABCB10 ZEB1-AS1 LINC02909 METTL16 HEATR3 GSR AARSD1 VPS50 ABHD3 TSEN2 PRH1-PRR4 CHCHD7
POLR1G PRCP RCAN3AS SLC10A2 ACSF3 CAVIN3 PTPN23 QTRT1 IPO9 RALGAPB BIRC6 ANP32A XTBD1 MAK16 TRIM46 SWSAP1 ZNF76 PUS7L CEACAM1 GP1BA TEFM ZNF436-AS1 LOC285626 FASTK ACTR6
NAGLU SEC24A NHLRC3 TRAF3IP2 CCNG1 NUDT16L1 LOC728323 RRAGB RPS3A TLE5 PHF11 ACTR3C SPPL3 DUS2 NUDT16 CNNM4 CASP7 LRCH4 HOOK2 PNKP HSF2BP PWP2 H1-2 SNORD43 CARM1
PLEKHG2 POLR1B H2AC13 NAB2 CLUL1 TATDN2 TECPR2 MIR23AHG LOC148413 CDIN1 ZFPL1 RHPN1 CCDC42 XPNPEP3 UBE2Q2 MLLT3 FABP5P3 MIR18A C3orf38 PDK1 ABCA11P MIR339 ZNF747 PDGFB SEC23B
ARMC5 SPRY1 PSMA7 LIN7C AAMP TPRA1 ACADVL CGGBP1 ORC1 TBC1D10C UBXN8 LMTK2 EFEMP2 FBXO33 MYLK-AS1 CCDC146 CDPF1 H2BC5 ESPL1 MTERF3 MNMIP1 CDK5R1 SRSF11 IL15RA NSUN6
PCCB PELO AIFM2 MRTO4 CNKSR1 MEF2B CBLN2 ERH LZTS3 DDX19B ORAI3 RBM27 CEP63 SNORA64 SLC2A11 BATF MTHFR CLPP AGPAT3 PRMT2 EGLN1 DCP1A NOP9 TNRC6B AFG3L1P
RASSF5 ATG4A LAMTOR5 HNRNPDL BTD ATG16L1 INTS8 SERGEF LOC100130987 RPL37A TMEM86A GFPT1 TXNRD1 RFC4 SDCBP2 HDAC2 DMAC1 LOC149950 WASF1 MIR3925 ARHGAP10 TRIM21 TMA16 CASD1 STAG1
WDR43 DAGLA ZNF391 TMEM184A GBA2 C19orf12 GPATCH11 ARID1A TMEM205 IFT52 OSM TSR1 SPHK2 NDUFA9 TRNP1 PNN RBM42 CAMK2D SRM MRPS16 FTH1 SYNGR4 PARP4 LOC374443 MBD5
ATP2A2 PPP6R3 MRPS35 REEP4 CHMP5 ZNF555 SH3BP1 UBALD1 SAMD1 CRLF2 PUM1 ZNF785 ABTB2 MED11 CHAC1 CCDC174 ATG16L2 ENTPD2 CCDC71L H2AC15 IRF8 THAP3 CLNS1A SNTB1 IL10RA
NICN1 ZC3H18 TRAPPC11 REPIN1 DNTTIP2 CIMAP1B PEX11A TRMT61B ZNF530 H4C1 PVRIG VAC14 KCND2 LNX2 CFL2 RBM17 CYP2R1 POFUT4 B3GALNT2 POLD3 ZNF26 NMRK1 TFG ALDH5A1 SPEN
H3C2 ASF1A ODAD3 WDR93 RWDD4 MRPL49 SSR3 STX4 PPL CYB561D1 NAXE RNF103 FAM204A SPAG16 MTR ZDHHC17 RORB FDX1 FUT2BP HDAC3 WAPL MRPL17 IL17RE ABL2 FKBP2
HEATR6 SAA2 SLC17A5 C1GALT1 HNF1B PLAGL1 CTSD RANBP6 RINT1 NDC1 IDH1 HSP90AB1 PPP6R2 NPAT ADGRD1 TMEM14A ATP6V1H SLC25A13 TMED7 B4GALT1 HYAL3 STEAP3 APRT COXFA4L3 THUMPD2
TNKS2 SNRPF VPS26B SNORD24 DUSP5 HYMAI C2CD2L TLNRD1 SCNM1 SCMH1 TRAPPC4 RAP2B ZBTB1 CELF1 SEC13 METTL23 SNORD35B ACP2 FOXA3 ABCD4 PLXNA3 USP18 PTPN6 BLNK SEC24D
ARFIP1 MACC1 MAP1LC3C ST7-OT4 MDGA1 PHF5A TMEM277P ANKRD6 TNIK MIR27A SLC7A1 NT5DC3 CDCA7L MAG DDX39B SPINT2 TDG COMMD10 AMN1 EPB41L5 DDX6 CINP MIR1915 YWHAZ IMP3
EXOSC3 MTMR12 NUDT8 NOP56 ZMAT5 CPLANE2 HHAT PAOX CDK13 SCAND1 OTUD6B TMUB1 RPS6KA4 CCNC EARS2 FAM167A TBC1D1 TSEN15 TMEM143 BCAM MTMR1 KDF1 ARVCF TLX2 SKP1
PGM1 ZBTB7A CHAF1A ARHGEF16 SERBP1 WBP4 CCT6A2P TRIP6 NME2 HAUS8 THNSL1 LRP8 RIC1 CD83 TCAIM MED13 DDA1 MRPS2 GATA3 WDR13 TARS3 MPC2 CTCF ZSCAN31 RPSA
KRCC1 TMEM237 CHMP4C PPP4R3B TNIP1 RTKN2 ZNF33B MIR4726 TSPAN31 ATG14 AQR IFT20 PCM1 P2RX4 FAM234A SLC25A19 LOC145783 AFG2B ZNF890P MDP1 DLD RITA1 WDR24 SH3TC1 TARBP2
ZBTB40 PIGK LOC100294362 BLMH ZNF233 PRORSD1P DNAJC27 ZMYND12 UBE3A TMEM50B TMEM245 DIP2A RFTN1 ZNF740 CASC3 PPA1 DPP3 PPID ZNRF2 CRELD1 FNBP1L RSPH6A RAB11A JRK TNFAIP3
UMODL1 H1-9P MRPL42 RNPEPL1 TRIM41 NSUN7 MCM3 CNTNAP1 SYK KAT2B DYNLT2 VEZT CLDND1 CCDC71 ATP5IF1 RHBDL1 EFNB2 WTAP TEAD2 LINC00426 LINC00574 POP7 TEN1-CDK3 RBM15 TGFB1
LARGE2 YKT6 CDC26 RNF185 SHMT1 ERBB3 ZC2HC1A ARHGAP29 RUSC1-AS1 HOXC4 UXS1 RBM15B PIN1 DNAJC16 AMDHD2 RPS14 SYS1-DBNDD2 G2E3 YTHDF1 ARID4A MIR4664 NDUFB1 RNF19B SNORA48 SCAP
MRPL54 FAM76B SSBP4 PGRMC2 BCL2 PHKA2 ARFGAP1 AUTS2 MRPS17 KANK1 MED25 ARRDC2 SLC26A6 ZBTB25 LY75 ZYG11A PNRC1 ANKRD34B POU2F1 PTPN13 IP6K1 SENP3 BRD3OS ZFP36L1 RCOR1
LOC100288842 URB1-DT NOL11 DNAJC19 SELENOW C12orf42 PTCRA GTSE1 CCDC85C MED12L C2CD4D TTC28-AS1 CDC42 RPL36AL IL7 RYK LNX1 NFE2L3 PI4KA PLXNB2 SRBD1 RNU4ATAC PTPDC1 B3GNT3 GK5
GINS4 RPL7A KLHL20 KAAG1 TM2D3 ZNF326 TOM1L1 EPSTI1 VCPIP1 TASOR SCRN3 RPL21 DHDH SLC30A6 MRPL48 RBBP8 TDRP GTF2E2 LOC100505666 SNX2 ATP8B2 REXO2 SSB GJB2 DENND11
RHPN1-AS1 ZHX2 ANK3 MAP2K2 EIF4E2 ATP8B1 PVT1 EZR MIR4323 HSBP1 C1orf210 HSP90AA1 ISY1 BASP1 DEPDC1B NSD3 SUSD3 CHLSN TNFRSF18 CNPPD1 ARL6 MST1P2 BCCIP CD52 WDR45B
MFHAS1 CFAP68 H6PD SMAGP SPATA20 IQUB THG1L MIR4285 LCLAT1 CENPQ REV3L NUP133 RPN1 KRABD3 WDHD1 PTPN18 BABAM2 IFT54 NAT9 TPST1 TELO2 DNAJC24 ANKRD10 SNX13 RNPS1
MIR148A RPAIN NOC3L SNHG1 PAQR4 ELMOD2 POMC GALE PPP1R3B ARAF TGIF2 QTGAL CNR1 DFFB RFX3 TAF1C GGA1 ZBED4 ZNF25 CAPZA1 KLF10 PLCD3 GCLC DNAH7 MIR4638
SLC35A3 UBE2D1 RIN2 TMEM101 RXYLT1 ALKBH1 FOSL1 SLC49A4 AVPI1 LOC100288846 GOLGA8A CFAP57 MICOS13 TMEM198 BUB1B NOXA1 PARN PRCC SNW1 DCLRE1A PRRT3 AK7 MIR2861 NUDT19 SLC16A6
TRAF4 TMEM216 NABP1 NUP155 ZNF623 DNAAF2 LXN MIR1292 ZNF554 LSM5 ALOX12P2 TM7SF3 NVL CDC14A EBAG9 SLC35A2 VCL RUNDC1 ERI3 MIF4GD SPIN1 MIR3661 SF3B2 HS3ST1 ZNF165
UPRT FKBP11 BLVRA NUP210 SHBG SYP ZKSCAN4 BBS7 MAP2K4 WFDC2 STK11 SPATA2 TAF4 DMAC2L ASH1L RACGAP1 TBC1D22A PIP4K2C FBXL14 GFUS NCF4 CORO1B STARD5 VPS26C DNAAF8
MEX3C RUNX3 SETD1B SNORD12C PWP1 SLC7A5 NADSYN1 MNX1 UBE3D ZC3H12C TRAF2 ZCCHC2 PAPOLA WWP2 ANKS1A ERI2 FBXO42 MYL6 TKT RNF138 CPNE8 EBNA1BP2 C20orf204 HECW1 PEX3
SLC4A1AP NFXL1 SNORD74 TMEM63A ELP6 AZIN1 SEH1L MAP3K14 TMEM120B ENTR1 PLPP6 PCBP1 BRIP1 RABL2B ZNF75A ING5 SLC35E1 KIFAP3 JAKMIP1 RPL41 MRPL23 DGAT1 CDK5RAP1 CUTA PRPF40A
TAF9 PCNX3 RGS9 ZNF564 TMCC1 MECR LOC100505622 EIF4A3 ZNF200 DNAJC25-GNG10 BCR FBXL5 NEK7 TARDBP CYB561A3 CHCHD10 SEC24B DNMT3B ZMIZ2 RAB3GAP2 ATRIP PHPT1 ITM2A EIF4A1 SERPINI1
KLRG2 B4GALT7 ESCO2 MRPS7 NDUFB3 HMSD RRAGC TMEM116 THAP9 ZNF408 MFSD6 PRPH CSGALNACT2 SNX15 ZNF346 ACBD4 NAGK ADIPOR1 NKX6-3 RELL2 IPO4 PSPH COMT PGCKA1 TEX261
PNMA8B CDR2 DYNC2I2 TIMM29 PAX6-AS1 LOC100130992 CWF19L1 PLEKHG4 UGCG RBM33 DUS1L MMP11 DYNC2I1 RNF216P1 B3GLCT GSK3B NUDT14 LYPLA2 DDX39A GAN MIR3936HG DNASE1 EMG1 CNOT3 ZGPAT
RPL17 TOR1AIP1 STK16 OLFML2A ISM2 GATD3 TRIM33 ACBD5 PPP4R1 ZNF204P CRYL1 DBR1 GGCT PIAS3 SLC9B2 RAB33B USP53 TRIP10 GIN1 CCDC117 EFL1 PHF23 RARG MIR4757 GID4
CDC42SE1 CNPY3 ZNF443 PCK2 DHFR2 USP31 NGFR ETFDH MIEF2 PIKFYVE TPP2 UPF2 DOK3 USF3 FIS1 EDC4 DTD2 MRPS15 CTDSPL2 APP APEH RELT ZKSCAN3 FXYD5 TNFRSF8
EPC1 VWA3B CTDP1 NUP188 PRMT1 GNRHR2 SETX POLR3E ELP1 MSTO2P SLC25A16 RPL12 USB1 PRR14 BRCA1 TRMU FOXH1 PLPP1 SH2D4B AP5M1 NELFB SDCBP LCK CAB39 CPNE1
PTK2B PIBF1 CORO1A RABGGTA KLF2 ACSL6 ANAPC11 CAPN7 NDUFB8 KAT6B LOC100129361 PITHD1 LOC256880 GRIN3B LRSAM1 MIR4784 PURA BMP4 MRPL20 BDNF-AS DCAF4 HASPIN FFAR1 EXPH5 MOGS
SMPD1 DRAM1 MAEA BTBD9 OSGIN2 H2AZ1 PDIA5 SMIM3 ANO8 ORMDL2 PECR GPR180 CDC34 PPFIBP2 THAP2 SAAL1 TSPAN17 DCTN1 RAB5IF RMDN3 CARD8 ZNF397 HSPE1 GSPT1 CTBS
IGSF8 DNAJC4 ERGIC2 GAS1 ECI1 TMEM126A PARP10 COMTD1 RPL24 EGFEM1P IDNK FANCD2 GABPB1-IT1 NHERF1 CCNE2 LAMTOR2 MIR4482 NME1 CLTA RPL23AP53 IARS1 ZNF428 WASHC2A AMDHD1 LRRCC1
SLC5A6 SYAP1 IER2 CYC1 CRYBB2P1 FASTKD3 METTL26 EBP SPIB DRC10 CUL4A RHOG PACSIN2 EXO5 MMAA SSU72 SNORA50C VAV2 RPA1 NDRG3 TMPO CCDC66 CTSH ITM2C TIMM13
SLC38A10 FZD8 BICDL2 PLSCR1 PDLIM1 NSMF SNX25 LAPTM4A LRRC58 CTTN KIF2C MRNIP LRRN1 PDXP CIAO2B DPP4 PRPF4 USP34 JAK3 GHRL ATAD3B RARA RASSF4 GALC FANCF
LOC391322 JADE2 PEX13 KTN1 HNRNPH1 COL9A2 POMT2 EXOC3-AS1 EEF1AKMT3 PLAUR CNN3 SH3RF1 ITPKB PLEC BIRC2 PLAGL2 ALOX5 BCL2L13 TRIM35 IKBIP KBTBD3 IMP4 JMJD8 TXNDC16 PFKFB4
SNORA84 NDUFAF7 RHBDD1 SNORA71E ZNF441 TRMT2A UNK AXIN1 RNF224 MRPS18A PEX12 UGP2 ATL2 MIR589 SH3BGR NINJ1 PARP14 MIR24-2 GABARAPL1 ARL5A ST7 ATG2A IMMP1L SLC25A51 OSER1
CD320 OBI1 TMPPE TTC13 PICALM DGCR8 ANKRD52 SLC12A9 ABHD14A-ACY1 AP1B1 BAMBI NCDN DIS3 PGGHG RABEPK PAXIP1 RBX1 C2CD4A GINM1 CD200 TRIM7 PIK3R5 MUC17 NKD1 PARD6A
ANKFY1 HMOX1 ZNF613 EMC1 EBF1 RHOF H2BC7 RNASEH2B HIP1 DICER1 MTRF1 IST1 NLRC3 DOHH COPS7A CREM NIF3L1 SNHG6 FNTA PRR5-ARHGAP8 OXTR TRIM14 BROX KIAA0930 GSTO1
RPL18 IL40 RANBP3 ST20-AS1 MYC ACSL5 TEKTIP1 CFAP97D1 FARSA MTPN GOLGA8B ACOX1 SMARCE1 MARS2 FAM86DP CLUH PTPN9 SGTA ATAD2B RAB30 SC5D FGF11 EIF5 MINDY2 UFSP2
KLHDC10 OTUD1 FAHD2A H2AC25 SIRAL2 GCHFR RNF6 ZBED1 ASPH NFRKB ACAT2 EPS15L1 TRPC4AP LRRC8A SHF MRI1 WNT9A SS18L2 DHDDS NBEA TREML2 PLD2 KIF3A SNORD55 NCMAP
ZNF184 TIMM10 TTF2 SNORD110 TM9SF1 CXCL16 MYO1D ZFYVE26 GPBP1 CLCN6 IFT140 CCDC150 DPY19L4 MLLT1 MAPK13 FAABTP CEBPA DEDD2 HNRNPD ZNF497 IL27 CBR1 CSKMT CBY1 CEP43
SNAPC4 ARMCX5 ZKSCAN7 SLC22A4 VRK3 ZNF668 ALG14 CATSPER2P1 PPIH ACTN4 PKM AMIGO3 WFDC3 B3GALT6 AMFR RBM6 UTS2B COX5A EIF1AD SLC12A2 KIF13B PIR-FIGF PKP2 EPG5 ZNF827
RPL35 RHOQ TMEM235 MAP3K8 MYNN CDON SLC30A7 LILRB1 SMAD4 HEXIM2 ARL4C GEMIN7 SLMAP LINC00240 DOCK4 LOC652276 OGFOD3 HERPUD1 RIGI CYB5B QARS TAPT1 P3H4 SPATS2 RPL22L1
SCAND2P RAB4A MIR642B PACRG CCSAP ZSWIM3 MTHFD2L ERI1 LY9 KIAA1191 TACR1 ZNF816 U2AF2 TLE3 ALDH3A2 APBB1IP MIR19A HTRA2 BMPR2 RPLP0 RRM2 ZNF230 PPIL6 ESYT1 UBXN6
HCLS1 TFB2M LEFTY2 DNAJC28 ADCK5 LOC644961 MAGOHB GNAI3 SRCIN1 TAF1B IL2RB XAB2 STIMATE CD2AP CCNDBP1 MIS18A NOP10 CR2 SOS2 PAIP2 UBE2N MARVELD2 CSTF3 EPB41L2 CCNYL1
ANKRD30BL PLAU MIR3193 RTN3 LOC100287015 MPC1 ARMC1 LAMTOR4 MTRNR2L1 TMEM263 ACOT1 MPZL3 EPB41L4A-AS1 MARCHF2 PIGZ NOM1 UBE2G1 SCRIB CEP295 ELAC1 TADA1 NGLY1 PRRC1 CATSPERQ SLX9
ANKRD19P EPS8 RPS6KB2 CSPP1 COXFA4 EIF4A2 ERCC6 TBC1D12 LRRC24 RABGAP1 RALA SESTD1 BAZ1A NAPSA GIPR FGF14-IT1 EFTUD2 DENND1B PITPNB PLEKHN1 CCNB1 RSL24D1 TRMT112 C1orf159 IER3
LOC100134368 SASS6 ZNHIT2 WDR17 SDHAF1 NKD2 GGACT LRRC57 LOC728743 ABHD12 MAP1S NIPSNAP3A FAXC LRRC14B DTNB TMED9 VIL1 MRPL58 LETM1 ARL6IP4 ACAD8 CNOT11 MYH10 NAGPA MMS19
DET1 SNORA10 MIR320C1 CLCN3 C5orf63 MYLIP ARMC10 NDUFAF4 SHFL SNORD76 MDM2 NPHP4 BMAL1 GJB1 TTC5 UST RCN1 KATNAL1 SLC9A5 VPS41 RPGRIP1L MRPL12 MGAT5B JKAMP ATP5MC2
LRRC8C-DT ZBED5 ACADM UBAC2-AS1 ATXN7 ATXN7L3B ZNF85 RBBP6 GRB2 TYK2 PLEKHG1 USP3 SUSD1 AKAP8L UBE2E2 ZNF576 TMEM14B MIR1538 JAM2 LONRF1 DLGAP5 CCNT2 UBAP2 IL4R ZMYM2
CIT TRAM1 THAP8 SIRT3 TTC41P APLN LOC440434 TCF3 SLC25A33 KTN1-AS1 BIK ZNF689 CTR9 SPSB3 LSM7 IGDCC4 TTC32 PACS2 MTM1 SNORD48 FBXO34 SPAG5 HOOK3 ARID1B MIR3960
CCT6A PPIL1 STXBP4 DYNC2LI1 PGBD1 TTPAL TSPAN4 OFD1 ASNS KPNA6 TOP3B ANTKMT ANXA7 MIR139 SERHL NHSL1-AS1 FBXO36 RLF TIMM10B MGAT2 TUBGCP5 LRBA PLGRKT CERT1 PTTG1IP
MIR29A GADD45B TCF7L2 TTC33 NDUFS8 SFI1 FNDC8 TMX2 SIPA1L3 C1orf35 PPM1M SNORD45C TAF2 NXPE3 ENTPD3 DBIL5P MRPS11 NUP153 CENATAC HPD INSIG2 UBC NPM1 ZNF148 TMED1
MEMO1 DPH6 CBY2 DRAP1 WDR75 TWF1 AFDN-DT STC2 CEBPZ WBP1 PYM1 COX15 FHIT HYKK ZNF546 ENO1 SUCO LINC00115 BICD2 PARP16 AANAT CYB561D2 TTLL5 GATAD1 YARS2
INTS6 SGO1 MRPL52 KDM5B LRR1 PPCDC RAB26 KHDC4 UBE2O MYO1G IGFLR1 CUEDC2 GOLPH3 FBXO7 CGRRF1 CXCR5 ROM1 R3HCC1L MTUS1 MLST8 CCDC142 CNBP RNF114 CRIPT BCL10
PLXND1 RALBP1 TBC1D4 ELOVL1 MIR33B NOP14-AS1 WIPF2 SLC27A1 INTS13 RAB39B DIMT1 C12orf43 LOC728739 SNHG5 IRF4 SLC38A2 MRPS30 IAH1 IFI30 SLC9A8 SSBP1 PLEKHH1 ALDOA ZC3H15 EEF2
WASHC2C SRSF8 EXOC5 IFT122 XYLT2 SOWAHB VRK2 RABL6 CCDC51 ARHGEF11 LOC143666 LRRC75A CILP2 RIC8B MPDU1 MIR3689F SCFD1 SELENOP DCAF6 PPWD1 PAXBP1-AS1 LAMTOR3 THEM4 PRPF40B ATP12A
BMAL2 SPTLC2 MAP3K20 ARV1 PRSS27 MTHFD1L PSMD11 GTF2H1 CCDC77 LOC645513 NDUFA7 SUOX PSMA3-AS1 KANK2 MBD2 GNA15 MIR4521 AICDA STXBP5 USP19 CDCA2 SNORD44 ZNF419 PAGR1 KLF12
TMBIM1 RAD23A DDX47 MIR4492 IL4I1 DUSP8 AARS2 ZNF706 CREB3 NUCB2 MRGBP POU4F1 POLI APEX1 SNORA16A ZNF436 PEX1 SET MESP1 VPS37C CCT8 SYS1 ICAM3 ZNF251 SLC13A2
TUBB3 TNFRSF4 TUBA1B LYRM2 GALNT12 ZNF563 CHIC2 MLLT10 TMED5 NAA40 ELAPOR1 TUBG2 MRPS33 CCDC126 IL21R SOX4 ZNF639 TTBK2 NDUFB6 FAM161B MIR663B ENKD1 PDP2 SUGT1P3 AP3S2
EGR1 IFIT5 TLN1 SURF1 CDK7 WDPCP BUD23 RREB1 ARIH1 GFER EEF1A1 TRIP13 H4C5 TP53BP1 MICU1 ANKS6 ZNF543 MIR210 PDZK1 EGR4 TNFRSF10C PSMD6 RNF32 RNF11 C11orf71
GTF3C3 MTMR6 KLF3 CDK5RAP3 SLC30A9 GNS CLDN23 KHDRBS2 MRPL2 ATP13A1 CLK1 GALNS BZW2 PATJ CDC16 ANKLE1 HPCAL4 ZCCHC3 LINC00525 RPS19 CFAP61 CERCAM CUTC CCNP MAN2B2
ZFP41 ZNF114 DUS4L ATL1 NEURL3 TNPO2 RETREG2 AP4B1 ERGIC3 ZNF461 CLBA1 ACSS1 SECISBP2 CCNL2 FRS2 PRP4K RPF2 RWDD3 TTC31 PNP RBM14 LCN10 IL12RB1 IVNS1ABP FA2H
TOPORS MIR3912 NAAA CASP8 MIR636 LINC02875 SNORA78 CEP85 DYNC1I2 ABT1 MMP23B CTTNBP2NL GRB14 ATP5MC3 VIM CDKL3 ZNG1B TEX22 FSIP1 RMC1 PAEP COPS6 PITPNC1 MAP4K5 RIOK1
